Organism: Homo sapiens
Source: Harmonizome dataset HuGE Navigator Gene-Phenotype Associations
Set type: phenotype
Association: gene-phenotype associations by automated GWAS curation
Measurement: genetic association by text-mining

Genes (8):
BRCA1, BRCA2, COMT, DRD2, DRD3, DRD4, GHRL, SLC6A3

Set: Body Image
